Organism: Homo sapiens
Source: Harmonizome dataset Pathway Commons Protein-Protein Interactions
Set type: interacting protein
Association: protein-protein associations from low-throughput or high-throughput protein-protein interaction data
Measurement: association by data aggregation

Genes (626):
AARS1, ABAT, ABCE1, ABCF1, ACAA1, ACACA, ACAD9, ACLY, ACO2, ACSL4, ACSL5, ACSS2, ACTA1, ACTA2, ACTB, ACTC1, ACTG1, ACTN1, ACTN4, ACTR1B, AFG3L2, AGR2, AHNAK, AIFM1, AIMP1,
ALDH8A1, ALDOA, ALDOC, ALYREF, ANP32A, ANP32B, ANPEP, ANXA11, ANXA2, ANXA7, AP1B1, AP1G2, AP2M1, AP3B1, AP3D1, AP3S1, APEX1, ARCN1, ARF1, ARFGEF2, ARHGAP1, ARHGDIB, ARPC4, ARRB1, ASAH1,
ASNS, ATIC, ATP2A2, ATP2B1, ATP2B2, ATP2B3, ATP2B4, ATP5F1A, ATP5F1B, ATP5PO, ATP6V1B2, ATP6V1H, BABAM2, BAG6, BPNT1, BZW1, BZW2, C11orf58, CACNA1A, CACNA1B, CACNA1C, CACNA1D, CACNA1E, CACNA2D2, CACNA2D3,
CACNB1, CACNB2, CACNB3, CACNB4, CACNG2, CACNG4, CAD, CALM1, CALML5, CAMK2G, CAND1, CAPG, CAPZA1, CAPZA2, CAPZB, CASP3, CATSPER1, CATSPER2, CATSPER3, CATSPER4, CATSPERB, CATSPERD, CATSPERG, CBS, CCDC22,
CCT3, CCT5, CCT7, CD9, CDC73, CDK2, CDK5, CES2, CFL1, CKAP5, CLIC1, CLIC2, CLTA, CLTC, CLTCL1, CNDP2, CNGA1, CNGB1, CNP, COASY, COG1, COG4, COG6, COPA, COPB1,
COPB2, COPE, COPG1, COPG2, COPS2, COPS3, COPS4, COPS5, COPS6, COPS7A, COPS7B, COPS8, COPZ1, COQ8A, COX6C, CPNE1, CS, CSE1L, CTSD, CTTN, CUL2, CUL3, CUL4A, CYFIP1, CYFIP2,
DAGLB, DCPH1, DCTN2, DDB1, DDX3X, DDX5, DHX16, DHX29, DHX9, DIAPH1, DIS3, DNAAF5, DNAJA1, DNM1L, DNM2, DPM3, DRG1, DSP, DSTN, DTD1, DTYMK, DYNC1H1, ECPAS, EEF1A1, EEF1A2,
EEF1G, EEF2, EFHD2, EFTUD2, EHD1, EIF3L, EIF4A1, EIF4G3, ELMO1, ENO1, EPB41L2, ESYT1, ETFA, EXOC4, EZR, FANCD2, FANCI, FARSA, FASN, FERMT2, FH, FIG4, FIS1, FKBP1A, FKBP1B,
FLNA, FLNB, FLNC, FNTB, FUBP1, G6PD, GANAB, GAPDH, GARS1, GDI1, GLMN, GNE, GOT1, GPA33, GPI, GPN1, GSN, GTF2I, GTF3C4, GYG1, H2AC19, H2BC3, HACD3, HADHA, HADHB,
HDHD5, HEBP2, HELLS, HK1, HMGB1, HNRNPA2B1, HNRNPH3, HNRNPK, HNRNPR, HSP90AA1, HSP90AB1, HSP90B1, HSPA1B, HSPA5, HSPA8, HSPA9, HSPB1, HSPD1, HSPE1, HSPH1, HTR3A, HTR3B, HTR3C, HTR3D, HUWE1,
HYOU1, IDH1, IDH2, IGHA1, IGKC, ILF3, INPP4B, IPO4, IPO5, IPO7, IQGAP1, IQGAP2, IQGAP3, ITPR1, ITPR2, ITPR3, JUP, KHSRP, KIF2A, KIF5B, KLC4, KNTC1, KPNB1, KRT10, KRT18,
KRT19, KRT77, KRT8, KYNU, LAP3, LAS1L, LASP1, LBR, LDHA, LDHAL6A, LDHB, LGALS4, LIMD1, LMTK2, LRRC47, LRRK2, LTN1, MAGED2, MAP7, MAPK3, MAPK8, MARK2, MCM3, MCM5, MCOLN1,
MCOLN2, MCOLN3, MDH2, MED14, MINPP1, MLH1, MMS19, MOGS, MROH1, MSH2, MSH5, MSN, MTHFD1, MTHFD2, MVB12A, MX1, MYH10, MYH11, MYH14, MYH9, MYL1, MYL12B, MYL6, MYL6B, MYO1B,
MYO1C, MYO1D, MYO1E, MYO1F, MYO6, NACA, NADSYN1, NAP1L1, NAT1, NCKAP1, NCLN, NDUFB4, NEDD4, NHERF1, NIF3L1, NME1, NME2, NOMO2, NPEPPS, NPM1, NSDHL, NTPCR, NUCLEOLIN, NUMA1, NUP107,
NUP133, NUP160, OGFOD1, OLA1, OPA1, ORAI1, OSBP, OTUB1, OXSR1, P2RX1, P4HB, PABPC1, PAICS, PCBP1, PCK2, PCNA, PDCD6, PDIA3, PDIA4, PDXK, PFKFB2, PFKL, PFKM, PFKP, PFN1,
PGK1, PGM2, PGM3, PHB1, PHGDH, PHKA1, PHKA2, PHKB, PHKG1, PHKG2, PIP4K2C, PKLR, PKM, PLA2G4A, PLCB3, PLCD3, PLCG1, PLEK2, PLIN3, PLS1, POLD1, PPIA, PPIB, PPP2R1A, PPP2R2D,
PRDX1, PRDX2, PRDX3, PRDX6, PRKAR2A, PRKCA, PRKDC, PRPF6, PRPF8, PRPS2, PRXL2A, PSMA5, PSMA7, PSMB2, PSMC1, PSMC6, PSMD2, PSMD5, PSMD6, PTCD3, PTER, PTGS2, PUS1, PYCR1, RAB10,
RAB11A, RAB11B, RAB1A, RAB5B, RAB5C, RAB7A, RAC1, RAC2, RACK1, RAN, RAP2C, RBM39, RCC2, RIC8A, RO60, RPL10A, RPL11, RPL12, RPL13, RPL14, RPL18, RPL19, RPL23, RPL23A, RPL24,
RPL3, RPL31, RPLP0, RPS10, RPS11, RPS14, RPS15A, RPS16, RPS19, RPS2, RPS20, RPS23, RPS24, RPS25, RPS27, RPS3, RPS3A, RPS4Y1, RPS5, RPS7, RPS8, RSU1, RTCB, RUVBL1, RYR1,
RYR2, RYR3, SAMHD1, SARS1, SCP2, SEC22B, SEC23A, SENP3, SEPTIN2, SEPTIN7, SEPTIN9, SERBP1, SERPINB1, SERPINB6, SET, SF3B1, SF3B2, SF3B3, SFXN1, SGTA, SHMT2, SIN3A, SIRT7, SKIC8, SLC25A1,
SLC25A11, SLC25A22, SLC25A4, SLC25A5, SLC25A6, SLC3A2, SLFN5, SMAP1, SMG1, SNX2, SPTAN1, SPTBN1, SPTLC1, SRI, SRP14, SRP68, SRP72, SSBP1, SSR4, ST13P4, STARD10, STAT1, STAT3, STIM1, STRN3,
SUMO2, SUMO3, SUPT16H, SYNCRIP, SYNE1, TAGLN2, TALDO1, THOC1, TIMM44, TKFC, TKT, TLN1, TMED10, TMPO, TMX1, TNPO1, TNPO2, TOR1AIP1, TP53, TP53I3, TPCN1, TPCN2, TPI1, TPM1, TPM3,
TPT1, TRAP1, TRDN, TRIM25, TRIM28, TRPA1, TRPC1, TRPC3, TRPC4, TRPC4AP, TRPC5, TRPC6, TRPC7, TRPM1, TRPM2, TRPM3, TRPM6, TRPM7, TRPM8, TRPV1, TRPV2, TRPV3, TRPV4, TRPV5, TRPV6,
TTC39B, TUBA1A, TUBA1B, TUBA1C, TUBA3C, TUBB, TUBB1, TUBB2A, TUBB3, TUBB4B, TUBG1, TUFM, TXN, UBA1, UBA6, UBC, UBE2L3, UBE2O, UBE3C, UBQLN1, UBR7, UBXN1, UGDH, UNC45A, VAC14,
VCL, VCP, VPS35, VPS45, VPS4A, VSNL1, WASF1, WASF2, WDR1, WDR11, WDR5, XPNPEP1, XPO1, XPO5, XPO7, XPOT, XRCC5, XRCC6, YBX1, YBX3, YME1L1, YWHAB, YWHAE, YWHAZ, ZNFX1,
ZW10

Gene list: PYGB
phosphorylase, glycogen; brain. The protein encoded by this gene is a glycogen phosphorylase found predominantly in the brain. The encoded protein forms homodimers which can associate into homotetramers, the enzymatically active form of glycogen phosphorylase. The activity of this enzyme is positively regulated by AMP and negatively regulated by ATP, ADP, and glucose-6-phosphate. This enzyme catalyzes the rate-determining step in glycogen degradation. [provided by RefSeq, Jul 2008] (NCBI Entrez Gene Database, 5834)
Link: http://www.ncbi.nlm.nih.gov/gene/5834
